Organism: Homo sapiens
Source: GTRD 20.06 (part 4 of 5)
Method: at least one ChIP-seq meta-cluster of the factor in the promoter, -1000 to +100 bp from the transcription start site

Bound genes, continued:
LOC124905134, LOC124906013, LOC124906382, LOC124906712, LOC124906892, LOC124907725, LOC124909376, LOC127814295, LOC283683, LOC284788, LOC375196, LOC390332, LOC392787, LOC400622, LOC642361, LOC646548, LOC646828, LOC729732, LOC730668, LOH12CR2, LONP1, LONP2, LONRF1, LOX, LOXHD1,
LOXL1-AS1, LOXL2, LOXL4, LPAR1, LPAR2, LPAR6, LPCAT1, LPCAT3, LPCAT4, LPGAT1, LPGAT1-AS1, LPIN1, LPIN3, LPP, LPP-AS2, LRAT, LRATD1, LRATD2, LRCH1, LRFN2, LRFN3, LRFN4, LRGUK, LRIG1, LRIG2,
LRIG3, LRIG3-DT, LRP10, LRP12, LRP2, LRP2BP, LRP3, LRP4, LRP5, LRP5L, LRP6, LRP8, LRPAP1, LRR1, LRRC1, LRRC14, LRRC14B, LRRC15, LRRC17, LRRC20, LRRC23, LRRC24, LRRC27, LRRC28, LRRC3-DT,
LRRC32, LRRC34, LRRC36, LRRC37A14P, LRRC37A3, LRRC37A5P, LRRC37A6P, LRRC37B, LRRC4, LRRC40, LRRC41, LRRC46, LRRC49, LRRC4C, LRRC56, LRRC57, LRRC58, LRRC59, LRRC63, LRRC71, LRRC74B, LRRC75B, LRRC77P, LRRC8A, LRRC8C,
LRRC8C-DT, LRRC8D, LRRC9, LRRCC1, LRRD1, LRRFIP1, LRRIQ3, LRRK1, LRRK2, LRRN3, LRRTM1, LRRTM3, LRRTM4, LRWD1, LSM10, LSM11, LSM12, LSM14A, LSM14B, LSM2, LSM4, LSM5, LSM6, LSM7, LSM8,
LSMEM1, LSP1, LSR, LSS, LST1, LTA, LTA4H, LTB, LTB4R, LTB4R2, LTBP1, LTBP2, LTBP3, LTBP4, LTF, LTO1, LUC7L, LUC7L2, LUZP1, LXN, LY6G5C, LY6K, LY86, LY9, LYAR,
LYN, LYPD1, LYPD5, LYPD6, LYPLA2, LYPLAL1, LYPLAL1-DT, LYRM4, LYRM7, LYRM9, LYSMD1, LYSMD2, LYSMD3, LYST, LZIC, LZTFL1, LZTR1, LZTS2, LZTS3, M1AP, M6PR, MACC1, MACF1, MACIR, MACROD1,
MACROD2, MAD1L1, MAD2L1BP, MAD2L2, MADCAM1, MADD, MAEL, MAF, MAF1, MAFA, MAFB, MAFG, MAFK, MAFTRR, MAGEH1, MAGI1, MAGIX, MAGOH, MAGOH-DT, MAGOHB, MAGT1, MALAT1, MALL, MALRD1, MALSU1,
MAML1, MAML2, MAML3, MAMLD1, MAN1A1, MAN1A2, MAN2A1, MAN2A2, MAN2B1, MAN2B2, MAN2C1, MANCR, MANEAL, MANF, MANSC1, MAP1LC3A, MAP1LC3B2, MAP2, MAP2K1, MAP2K2, MAP2K5, MAP2K6, MAP2K7, MAP3K1, MAP3K10,
MAP3K12, MAP3K13, MAP3K14, MAP3K15, MAP3K20, MAP3K3, MAP3K4, MAP3K4-AS1, MAP3K5, MAP3K6, MAP3K7, MAP4K1, MAP4K2, MAP4K3, MAP4K3-DT, MAP4K4, MAP4K5, MAP6D1, MAP7, MAP7-AS1, MAP7D1, MAP9, MAPDA, MAPK1, MAPK10,
MAPK12, MAPK14, MAPK1IP1L, MAPK3, MAPK6, MAPK6-DT, MAPK8IP1, MAPK8IP3, MAPK8IP3-AS1, MAPKAP1, MAPKAPK3, MAPKAPK5, MAPKAPK5-AS1, MAPKBP1, MAPRE2, MAPT, MARCHF10, MARCHF2, MARCHF3, MARCHF5, MARCHF6, MARCHF7, MARCHF8, MARCHF9, MARF1,
MARK1, MARK2, MARK2P5, MARK4, MARS1, MARS2, MARVELD2, MAST1, MAST2, MAST3, MAST4, MASTL, MAT2B, MATCAP1, MATCAP2, MATK, MATN1, MATN2, MATR3, MAU2, MAX, MAZ, MB, MB21D2, MBD1,
MBD2, MBD3L1, MBD5, MBD6, MBIP, MBLAC1, MBLAC2, MBNL1, MBNL2, MBOAT2, MBOAT7, MBP, MBTPS1, MBTPS2, MC3R, MC5R, MCAM, MCAT, MCC, MCCC1, MCEMP1, MCF2L, MCF2L2, MCFD2, MCIDAS,
MCL1, MCM10, MCM2, MCM3, MCM3AP, MCM3AP-AS1, MCM5, MCM7, MCM8, MCM8-AS1, MCM9, MCMBP, MCOLN1, MCOLN3, MCPH1, MCRIP1, MCTP1, MCTP2, MCTS2, MCU, MCUB, MDC1, MDFIC, MDH1, MDM2,
MDM4, MDN1, MDP1, MDS2, ME1, MEA1, MEAF6, MEAK7, MECP2, MECR, MED12L, MED13, MED13L, MED14, MED15, MED16, MED17, MED18, MED19, MED20, MED21, MED23, MED24, MED26, MED27,
MED29, MED4, MED6, MED8, MED9, MEF2C, MEF2C-AS1, MEF2D, MEG3, MEGF10, MEGF8, MEGF9, MEI1, MEIG1, MELTF, MELTF-AS1, MEMO1, MEMO1P4, MEN1, MERTK, MESD, MEST, MESTIT1, MET, METAP1,
METAP1D, Metazoa_SRP, METRN, METRNL, METTL1, METTL14, METTL14-DT, METTL15, METTL16, METTL17, METTL23, METTL24, METTL25, METTL25B, METTL2A, METTL2B, METTL3, METTL4, METTL5, METTL6, METTL8, METTL9, MEX3A, MEX3B, MEX3C,
MEX3D, MFAP1, MFAP3, MFF-DT, MFGE8, MFHAS1, MFN2, MFSD1, MFSD11, MFSD12, MFSD2A, MFSD2B, MFSD6L, MFSD8, MGAM, MGAT3, MGAT4A, MGAT4B, MGAT5, MGAT5B, MGC16275, MGLL, MGP, MGRN1, MGST3,
MHENCR, MIA3, MIAT, MIB1, MIB2, MICA, MICAL1, MICAL2, MICAL3, MICALL1, MICALL2, MICB, MICF, MICOS10, MICOS10-DT, MICOS13, MICU2, MICU3, MID1IP1, MID2, MIDEAS, MIDEAS-AS1, MIDN, MIEN1, MIER2,
MIF, MIF4GD, MIF4GD-DT, MIGA1, MIIP, MILIP, MIMS1, MIMS2, MINAR1, MINCR, MINDY1, MINK1, MINPP1, MIPEP, MIPEPP3, MIPOL1, MIR1-1HG, MIR100HG, MIR101-2, MIR1207, MIR1225, MIR1238, MIR1243, MIR1244-3, MIR1245B,
MIR128-1, MIR1293, MIR1302-3, MIR1302-8, MIR130A, MIR1322, MIR137HG, MIR142HG, MIR1470, MIR148A, MIR148B, MIR150, MIR152, MIR153-1, MIR1538, MIR155HG, MIR17HG, MIR1915, MIR1915HG, MIR193BHG, MIR194-2HG, MIR210, MIR210HG, MIR2113HG, MIR222,
MIR223HG, MIR22HG, MIR23A, MIR27A, MIR3130-1, MIR3142HG, MIR3143, MIR3155A, MIR3180-4, MIR3180-5, MIR3185, MIR3188, MIR3189, MIR3190, MIR3196, MIR3199-2, MIR31HG, MIR3202-1, MIR320A, MIR320C1, MIR339, MIR345, MIR34AHG, MIR3613, MIR3659,
MIR3663, MIR3665, MIR3678, MIR3680-1, MIR3680-2, MIR3681HG, MIR378A, MIR378D2HG, MIR3912, MIR3913-1, MIR3926-2, MIR3939, MIR4281, MIR4290, MIR4300HG, MIR4324, MIR4421, MIR4425, MIR4434, MIR4435-2HG, MIR4437, MIR4448, MIR4453HG, MIR4466, MIR4470,
MIR4471, MIR4479, MIR4482, MIR4492, MIR449C, MIR4500HG, MIR4505, MIR4507, MIR4512, MIR4515, MIR4522, MIR4525, MIR4531, MIR4536-1, MIR4538, MIR4539, MIR4638, MIR4655, MIR4664, MIR4665, MIR4672, MIR4674, MIR4677, MIR4697HG, MIR4703,
MIR4710, MIR4716, MIR4718, MIR4727, MIR4777, MIR4787, MIR4802, MIR4999, MIR5000, MIR5087, MIR5091, MIR5094, MIR5188, MIR5194, MIR548AC, MIR548AQ, MIR548AW, MIR548K, MIR548X2, MIR567, MIR5690, MIR5691, MIR5695, MIR5698, MIR5700,
MIR5708, MIR572, MIR574, MIR5787, MIR583, MIR592, MIR6068, MIR6072, MIR6074, MIR6075, MIR6089, MIR6090, MIR6124, MIR618, MIR638, MIR6508, MIR6509, MIR6718, MIR6740, MIR6745, MIR6774, MIR6781, MIR6790, MIR6793, MIR6813,
MIR6814, MIR6815, MIR6821, MIR6828, MIR6853, MIR6860, MIR6871, MIR6876, MIR6888, MIR7-2, MIR7153, MIR7155, MIR7157, MIR7159, MIR759, MIR760, MIR7843, MIR7974, MIR7977, MIR8070, MIR8089, MIR942, MIR99AHG, MIRLET7I, MIS12,
MIS18A, MIS18BP1, MISO1, MISP3, MITD1, MIX23, MKLN1, MKNK1, MKNK2, MKS1, MLEC, MLF1, MLF1-DT, MLF2, MLH1, MLLT1, MLLT10P2, MLLT3, MLNR, MLXIP, MLXIPL, MMACHC, MMADHC, MMEL1, MMP10,
MMP11, MMP14, MMP16, MMP17, MMRN1, MMS19, MMUT, MN1, MNAT1, MND1, MNDA, MNMIP1, MNS1, MNT, MOB1A, MOB1B, MOB3A, MOB3B, MOCOS, MOCS1, MOK, MON1A, MORC2-AS1, MORC3, MORF4L1,
MORF4L2, MORN2, MORN3, MOSMO, MOSPD2, MOV10, MOV10L1, MPC1, MPC2, MPDU1, MPDU1-AS1, MPG, MPHOSPH10P1, MPHOSPH6, MPHOSPH8, MPHOSPH9, MPI, MPLKIP, MPND, MPP1, MPP2, MPPED2, MPRIP, MPST, MPV17,
MPZ, MPZL1, MPZL2, MRAS, MRE11, MREG, MRM1, MRM2, MRM3, MRNIP, MRNIP-DT, MRO, MROCKI, MROH1, MROH5, MROH6, MRPL10, MRPL11, MRPL13, MRPL16, MRPL17, MRPL2, MRPL20-AS1, MRPL21, MRPL22,
MRPL24, MRPL28, MRPL2P1, MRPL3, MRPL30, MRPL33, MRPL34, MRPL35, MRPL36, MRPL38, MRPL39, MRPL4, MRPL40, MRPL44, MRPL46, MRPL47, MRPL48, MRPL49, MRPL50, MRPL53, MRPL54, MRPL55, MRPL58, MRPL9, MRPS10,
MRPS11, MRPS12, MRPS14, MRPS15, MRPS16, MRPS17, MRPS18B, MRPS18C, MRPS2, MRPS21, MRPS22, MRPS23, MRPS27, MRPS28, MRPS30, MRPS30-DT, MRPS31, MRPS31P5, MRPS33, MRPS34, MRPS5, MRPS6, MRRF, MRS2, MRTFA,
MRTFB, MS4A1, MS4A14, MS4A15, MS4A6E, MS4A7, MS4A8, MSANTD1, MSANTD3, MSC, MSC-AS1, MSGN1, MSH2, MSH3, MSH5, MSH6, MSI2, MSL2, MSL3, MSL3P1, MSMP, MSN, MSRB3, MST1, MSTO1,
MT1F, MTA1, MTA2, MTA3, MTARC1, MTARC2, MTBP, MTCH1, MTCH2, MTCL1, MTCL2, MTCO1P5, MTCO3P47, MTDH, MTERF1, MTERF4, MTF1, MTF2, MTFMT, MTFP1, MTFR1, MTFR2, MTG1, MTG2, MTHFD1L,
MTHFD2, MTHFR, MTHFSD, MTIF2, MTIF3, MTLN, MTMR10, MTMR12, MTMR14, MTMR2, MTMR4, MTMR9, MTMR9LP, MTNAP1, MTNAP1P1, MTND1P15, MTND4P28, MTND5P30, MTO1, MTOR, MTRES1, MTRF1, MTRFR, MTSS1, MTSS2,
MTTP, MTUS1, MTUS2, MTX1, MTX2, MUC1, MUC12-AS1, MUCL1, MUL1, MUS81, MUTYH, MVB12A, MVK, MX1, MX2, MXD1, MXD3, MXD4, MXI1, MXRA7, MYBPC2, MYC, MYCBP, MYCBP2, MYCBPAP,
MYCL, MYCL-AS1, MYCN, MYDGF, MYEOV, MYG1, MYH15, MYH16, MYH9, MYH9-DT, MYL11, MYL12A, MYL5, MYL6, MYL6B, MYL9, MYLIP, MYLK, MYLK3, MYNN, MYO15B, MYO18A, MYO18B, MYO19, MYO1A,
MYO1B, MYO1C, MYO1D, MYO1G, MYO1H, MYO3A, MYO3B-AS1, MYO5A, MYO5B, MYO6, MYO7A, MYO7B, MYO9B, MYOCD, MYOF, MYOM2, MYOM3, MYORG, MYPOP, MYRF, MYRIP, MYSM1, MYT1L, MZF1, MZT2A,
MZT2B, N4BP1, N4BP2, N4BP2L2, NAA20, NAA25, NAA38, NAA40, NAA50P2, NAA60, NAA80, NAAA, NAALADL2, NABP1, NABP2, NACA, NACAD, NACAP8, NADK, NADK2, NADSYN1, NAE1, NAF1, NAGK, NAGPA,
NALT1, NANOS1, NANS, NAP1L1, NAP1L2, NAP1L4, NAPA, NAPB, NAPEPLD, NAPG, NAPRT, NAPSB, NARF, NARF-AS2, NARS1, NAT1, NAT10, NAT14, NAT9, NAV2, NAXD, NAXD-AS1, NBEA, NBEAL1, NBEAL2,
NBN, NBPF1, NBPF11, NBPF12, NBPF14, NBPF15, NBPF19, NBPF25P, NBPF26, NBPF3, NBPF9, NBR1, NBR2, NCALD, NCAPG, NCAPG2, NCAPH, NCAPH2, NCBP2, NCBP2AS2, NCBP2L, NCBP3, NCEH1, NCF2, NCF4,
NCK2, NCKAP1, NCKAP1L, NCKAP5L, NCKIPSD, NCLN, NCMAP, NCOA1, NCOA2, NCOA3, NCOA4, NCOA5, NCOA7, NCOR1, NCOR2, NCR2, NCR3LG1, NDC1, NDC80, NDE1, NDFIP2, NDFIP2-AS1, NDOR1, NDRG1, NDRG3,
NDRG4, NDST2, NDST3, NDUFA10, NDUFA11, NDUFA12, NDUFA3, NDUFA5, NDUFA5P7, NDUFA6, NDUFA6-DT, NDUFA7, NDUFAB1, NDUFAF1, NDUFAF3, NDUFAF4, NDUFAF5, NDUFAF6, NDUFAF7, NDUFB10, NDUFB4, NDUFB5, NDUFB6, NDUFB7, NDUFB9,
NDUFC1, NDUFC2, NDUFC2-KCTD14, NDUFS1, NDUFS2, NDUFS3, NDUFS4, NDUFS5, NDUFS6, NDUFS7, NDUFV1, NDUFV1-DT, NDUFV2, NDUFV3, NEAT1, NEB, NECAB2, NECAB3, NECAP1, NECAP2, NECTIN1, NECTIN2, NEDD1, NEDD4, NEDD4L,
NEDD9, NEGR1, NEIL1, NEK1, NEK11, NEK2-DT, NEK5, NEK6, NEK7, NEK8, NELFA, NELFB, NELFCD, NELFE, NELL2, NEMF, NEMP2, NES, NET1, NETO1, NETO2, NEU2, NEU4, NEURL1-AS1, NEURL2,
NEURL3, NEURL4, NEUROG2-AS1, NF1, NF2, NFAM1, NFAT5, NFATC1, NFATC2, NFATC3, NFE2L2, NFE2L3, NFIA, NFIA-AS1, NFIB, NFIL3, NFIX, NFKB1, NFKB2, NFKBIA, NFKBIB, NFKBIL1, NFKBIZ, NFRKB, NFS1,
NFU1, NFX1, NFXL1, NGDN, NGFR, NGLY1, NHLRC1, NHLRC2, NHLRC3, NHLRC4, NHP2, NHSL1, NHSL2, NHSL3, NIBAN1, NIBAN2, NIBAN3, NIFK, NIN, NINJ1, NINJ2, NINJ2-AS1, NIP7, NIPA1, NIPA2,
NIPAL1, NIPAL3, NIPBL, NIPSNAP2, NISCH, NIT1, NIT2, NKAIN1, NKAIN2, NKAIN3, NKAIN4, NKAP, NKAPD1, NKAPP1, NKD1, NKD2, NKG7, NKIRAS1, NKIRAS2, NKX3-2, NLE1, NLGN1, NLGN2, NLRC4, NLRC5,
NLRP12, NLRP4, NLRP8, NLRX1, NMD3, NME1, NME1-NME2, NME2, NME4, NME6, NME7, NME9, NMNAT1, NMNAT3, NMRAL1, NMT1, NMT2, NMU, NMUR1, NNMT, NOA1, NOB1, NOC2L, NOC3L, NOC4L,
NOD1, NOL10, NOL11, NOL12, NOL3, NOL4, NOL4L, NOL7, NOL9, NOLC1, NOM1, NOMO3, NOP10, NOP2, NOP35P1, NOP53, NOP58, NOP9, NOPCHAP1, NORAD, NOS1, NOS1AP, NOS3, NOSIP, NOTCH1,
NOTCH2NLA, NOTCH2P1, NOTCH4, NOTUM, NOX4, NOX5, NOXA1, NOXO1, NPAS1, NPAS3, NPAT, NPC1, NPDC1, NPEPPS, NPFFR1, NPHP1, NPIPB11, NPIPB12, NPIPB13, NPIPB2, NPIPB8, NPL, NPLOC4, NPM1, NPM2,
NPM3, NPPC, NPR1, NPR3, NPRL2, NPRL3, NPTN-IT1, NPTX1, NPW, NPY, NPY1R, NPY6R, NQO1-AS1, NQO2, NR0B1, NR1H2, NR1H3, NR1I2, NR2C1, NR2C2, NR2C2AP, NR2E1, NR2F1, NR2F1-AS1, NR2F2-AS1,
NR3C1, NR3C2, NR4A1, NR4A2, NR4A3, NR6A1, NRAD1, NRARP, NRAS, NRAV, NRBP2, NRCAM, NRDC, NRDE2, NREP, NRG1, NRG2, NRG4, NRGN, NRN1, NRN1L, NRP1, NRP2, NRROS, NRSN2,
NRTN, NRXN1, NRXN2, NRXN3, NSA2, NSD2, NSFL1C, NSG1, NSG2, NSL1, NSMCE1, NSMCE1-DT, NSMCE2, NSMCE4A, NSUN2, NSUN4, NSUN5, NSUN5P1, NSUN5P2, NSUN6, NT5C, NT5C1A, NT5C2, NT5C3B, NT5DC2,
NT5M, NTAN1, NTAQ1, NTF3, NTHL1, NTM, NTMT1, NTN4, NTNG1, NTNG2, NTPCR, NTRAS, NTRK1, NTRK2, NTS, NTSR1, NUB1, NUBP1, NUBP2, NUBPL, NUCB1, NUDC, NUDCD1, NUDCD3, NUDT1,
NUDT13, NUDT14, NUDT16, NUDT16-DT, NUDT16L2P, NUDT17, NUDT2, NUDT3, NUDT4, NUDT5, NUDT6, NUDT8, NUDT9, NUF2, NUFIP1, NUFIP2, NUGGC, NUMA1, NUP107, NUP133, NUP153, NUP155, NUP160, NUP188, NUP205,
NUP214, NUP37, NUP42, NUP43, NUP54, NUP62, NUP85, NUP88, NUP93, NUP93-DT, NUP98, NUS1, NUSAP1, NUTF2, NUTM1, NUTM2A-AS1, NUTM2B-AS1, NVL, NWD2, NXF1, NXN, NXPH3, NXT1, NXT2, NYAP1,
NYNRIN, OAF, OARD1, OASL, OASL2P, OAT, OAZ1, OAZ2, OAZ3, OBI1-AS1, OBSCN-AS1, OCEL1, OCIAD2, OCRL, ODAD1, ODAD4, ODAPH, ODC1, ODF2, ODF2L, ODR4, OFD1, OGA, OGDH, OGDHL,
OGFOD2, OGFOD3, OGG1, OGT, OIP5, OLFM1, OLFM2, OLFML2B, OLFML3, OLIG2, OMA1, OPLAH, OPN3, OPRL1, OPTN, OR10AF1P, OR12D3, OR1AB1P, OR1X1P, OR1X5P, OR2B11, OR51I2, OR52H2P, ORAI1, ORC1,
ORC2, ORC6, ORMDL3, OS9, OSBP2, OSBPL10, OSBPL1A, OSBPL3, OSBPL5, OSBPL6, OSBPL8, OSBPL9, OSCAR, OSGEP, OSGEPL1, OSGEPL1-AS1, OSGIN1, OSGIN2, OSTC, OSTM1, OTOA, OTOP2, OTUB1, OTUD1, OTUD3,
OTUD4, OTUD5, OTUD6B, OTUD6B-AS1, OTUD7A, OTUD7B, OTULIN, OTULIN-DT, OVCA2, OVOL1-AS1, OVOS2P, OXA1L-DT, OXCT1, OXNAD1, OXR1, OXSM, OXSR1, OXTR, P2RX4, P2RX5, P2RX5-TAX1BP3, P2RX6, P2RY11, P2RY14, P2RY2,
P2RY8, P3H1, P3H2, P3H2-AS1, P3H4, P4HA1, P4HA2, P4HB, P4HTM, PABIR1, PABIR3, PABPC1, PABPC4, PABPN1, PACC1, PACRG, PACRGL, PACS1, PACS2, PACSIN1, PACSIN3, PADI1, PADI2, PAF1, PAFAH1B1,
PAFAH2, PAH, PAICS, PAIP1, PAIP2, PAIP2B, PAK1, PAK6-AS1, PALLD, PALM, PALM3, PALS1, PAM, PAM16, PAN3, PANK2, PANK4, PANX2, PAPOLG, PAPSS2, PAQR3, PAQR4, PAQR9, PAQR9-AS1, PARAIL,
PARD6A, PARD6B, PARD6G, PARD6G-AS1, PARGP1, PARK7, PARL, PARM1, PARN, PARP1, PARP10, PARP15, PARP2, PARP3, PARP4, PARP6, PARPBP, PARVB, PARVG, PASK, PATL1, PATZ1, PAWR, PAX5, PAX8-AS1,
PAX9, PAXBP1, PBK, PBLD, PBRM1, PBX1, PBX3, PCARE, PCAT7, PCBD1, PCBD2, PCBP1, PCBP1-AS1, PCBP2, PCBP4, PCCA, PCCB, PCDH1, PCDH10, PCDH15, PCDH17, PCDH7, PCDH8, PCDHA1, PCDHA10,
PCDHA12, PCDHA13, PCDHA2, PCDHA3, PCDHA4, PCDHA7, PCDHA8, PCDHAC1, PCDHB10, PCDHB11, PCDHB12, PCDHB13, PCDHB14, PCDHB15, PCDHB16, PCDHB18P, PCDHB2, PCDHB3, PCDHB4, PCDHB5, PCDHB6, PCDHB7, PCDHB8, PCDHB9, PCDHGA1,
PCDHGA10, PCDHGA11, PCDHGA12, PCDHGA2, PCDHGA3, PCDHGA4, PCDHGA5, PCDHGA6, PCDHGA7, PCDHGA8, PCDHGA9, PCDHGB1, PCDHGB2, PCDHGB3, PCDHGB4, PCDHGB5, PCDHGB6, PCDHGB7, PCDHGC3, PCED1A, PCED1B, PCF11, PCGEM1, PCGF1, PCGF2,
PCGF3, PCGF5, PCID2, PCIF1, PCK2, PCLAF, PCM1, PCMTD2, PCNA, PCNP, PCNT, PCNX1, PCNX2, PCNX3, PCOLCE, PCOLCE-AS1, PCOTH, PCP4, PCSK4, PCSK5, PCSK6, PCSK7, PCTP, PCYT2, PDCD11,
PDCD1LG2, PDCD4, PDCD6, PDCD6IP, PDCD6IPP2, PDCD7, PDE11A, PDE2A, PDE2A-AS1, PDE3B, PDE4A, PDE4DIP, PDE5A, PDE6B, PDE6D, PDE7A, PDE7B-AS1, PDE8A, PDE9A, PDGFC, PDGFD, PDGFRA, PDGFRB, PDHA1, PDHX,
PDIA3, PDIA4, PDIA5, PDIA6, PDIK1L, PDK2, PDK3, PDLIM1, PDLIM2, PDP1, PDPK1, PDPR, PDRG1, PDS5A, PDS5B, PDSS2, PDXDC1, PDXDC2P, PDXDC2P-NPIPB14P, PDXK, PDZD2, PDZD7, PDZD8, PDZD9, PDZPH1P,
PEAK1, PEAK3, PECAM1, PECR, PEDS1, PEDS1-UBE2V1, PEF1, PEG10, PEG13, PELI1, PELI2, PELO, PELO-AS1, PELP1, PELP1-DT, PEMT, PEPD, PER1, PER2, PER3, PERP, PES1, PET100, PET117, PEX10,
PEX11B, PEX11G, PEX13, PEX19, PEX26, PEX3, PEX5, PEX5L, PEX7, PFAS, PFDN1, PFDN2, PFDN4, PFDN5, PFKFB3, PFKFB3-AS1, PFKL, PFKM, PFKP, PFN2, PGAM1P11, PGAP2, PGAP3, PGBD1, PGBD2,
PGBD4, PGBD5, PGCKA1, PGF, PGK1, PGLS-DT, PGLYRP2, PGM1, PGM2, PGM5, PGM5P2, PGPEP1, PGS1, PHACTR1, PHACTR4, PHAF1, PHAX, PHB1, PHB2, PHC1, PHC2, PHC3, PHF1, PHF10, PHF12,
PHF13, PHF14, PHF19, PHF2, PHF20, PHF20L1, PHF21A, PHF21B, PHF23, PHF24, PHF5A, PHF6, PHF7, PHF8, PHIP, PHKA2, PHKB, PHKG1, PHLDA1, PHLDA3, PHLDB1, PHLDB2, PHLDB3, PHLPP1, PHOSPHO1,
PHOSPHO2, PHOX2A, PHPT1, PHRF1, PHTF1, PHTF2, PHYH, PI16, PI4KA, PIAS1, PIAS2, PIAS3, PIAS4, PICALM, PICART1, PIDD1, PIERCE1, PIERCE2, PIEZO1, PIEZO2, PIF1, PIGA, PIGB, PIGBOS1, PIGC,
PIGF, PIGG, PIGH, PIGK, PIGL, PIGO, PIGO-AS1, PIGQ, PIGR, PIGS, PIGT, PIGU, PIGV, PIGW, PIGX, PIGZ, PIH1D2, PIK3C2B, PIK3CA, PIK3CG, PIK3IP1, PIK3R1, PIK3R2, PIK3R3, PIK3R4,
PIK3R5, PIK3R5-DT, PIKFYVE, PILRA, PIM1, PIN4, PINK1, PINLYP, PINX1, PIP4K2A, PIP4K2B, PIP4P2, PIP5K1B, PIP5K1C, PIP5KL1, PIPOX, PIR, PISD, PITHD1, PITPNB, PITPNC1, PITPNM1, PITPNM2, PITPNM3, PITX2,
PIWIL4, PJA2, PJVK, PKD1, PKD1-AS1, PKD1L2, PKD1P6, PKD2, PKD2L2, PKDCC, PKHD1, PKHD1L1, PKIB, PKIG, PKM, PKMYT1, PKN1, PKN2, PKN2-AS1, PKN3, PKNOX1, PKNOX2, PKNOX2-DT, PKP3, PKP4,
PKP4-AS1, PLA2G12A, PLA2G4A, PLA2G4D, PLA2G4E-AS1, PLAA, PLAAT1, PLAAT4, PLAC1, PLAC8, PLAC9, PLAC9P1, PLAG1, PLAGL2, PLAT, PLBD1, PLBD1-AS1, PLBD2, PLCB2, PLCB3, PLCD1, PLCD3, PLCG1, PLCL2, PLCXD1,
PLCXD2, PLCZ1, PLD1, PLD2, PLD3, PLD6, PLEC, PLEK, PLEKHA1, PLEKHA4, PLEKHA5, PLEKHA6, PLEKHA7, PLEKHA8P1, PLEKHB1, PLEKHB2, PLEKHF1, PLEKHG1, PLEKHG2, PLEKHG4, PLEKHG5, PLEKHH1, PLEKHH3, PLEKHJ1, PLEKHM1,
PLEKHM1P1, PLEKHM3, PLEKHO2, PLGRKT, PLK1, PLK2, PLK3, PLK4, PLK5, PLLP, PLOD3, PLP1, PLPP3, PLPP5, PLPP6, PLPP7, PLSCR1, PLSCR3, PLSCR4, PLXDC1, PLXDC2, PLXNA4, PLXNB1, PLXNB2, PLXNB3,
PLXNC1, PLXND1, PM20D2, PMAIP1, PMEL, PMF1, PMF1-BGLAP, PMFBP1, PMM1, PMP22, PMPCA, PMPCB, PMS2, PMS2P3, PMS2P4, PNCK, PNISR, PNKD, PNKP, PNLIPRP1, PNMA8A, PNO1, PNP, PNPLA2, PNPLA4,
PNPLA6, PNPLA7, PNRC2, POC1B-GALNT4, POC5, PODNL1, PODXL, PODXL2, POFUT1, POFUT2, POFUT3, POFUT4, POLA1, POLA2, POLB, POLD1, POLD3, POLD4, POLDIP2, POLDIP3, POLE, POLE2, POLE4, POLG2, POLH,
POLI, POLK, POLL, POLM, POLQ, POLR1A, POLR1C, POLR1F, POLR1G, POLR1H, POLR1HASP, POLR2B, POLR2C, POLR2D, POLR2E, POLR2F, POLR2H, POLR2J, POLR2J3-UPK3BL2, POLR2J4, POLR2K, POLR2L, POLR3A, POLR3B, POLR3C,
POLR3D, POLR3E, POLR3F, POLR3G, POLR3GL, POLRMT, POM121, POM121C, POM121L2, POMGNT1, POMGNT2, POMK, POMP, POMT1, POMT2, POMZP3, PON3, POP1, POP4, POP7, POPDC1, POPDC1-AS1, POR, POT1, POU2AF1,
POU2AF3, POU2F1, POU2F2, POU2F3, POU6F1, POU6F2, PPA2, PPAN, PPAN-P2RY11, PPARD, PPARG, PPARGC1A, PPAT, PPBPP2, PPCDC, PPDPF, PPFIA2, PPFIA3, PPFIA4, PPFIBP2, PPHLN1, PPIA, PPIAP63, PPIAP68, PPIB,
PPID, PPIE, PPIF, PPIG, PPIH, PPIL2, PPIL4, PPL, PPM1A, PPM1F, PPM1H, PPM1J, PPM1K, PPM1L, PPM1N, PPME1, PPOX, PPP1CA, PPP1CB, PPP1R10, PPP1R11, PPP1R12A-AS1, PPP1R12B, PPP1R12C, PPP1R13B,
PPP1R13L, PPP1R14A, PPP1R15B, PPP1R16A, PPP1R18, PPP1R1C, PPP1R2, PPP1R21, PPP1R35, PPP1R36, PPP1R37, PPP1R3B, PPP1R3C, PPP1R3E, PPP1R3F, PPP1R42, PPP1R7, PPP2CB, PPP2R1A, PPP2R2A, PPP2R2D, PPP2R3B, PPP2R5A, PPP2R5B, PPP2R5C,
PPP2R5CP, PPP3CA, PPP3CB-AS1, PPP3CC, PPP3R1, PPP4C, PPP4R1, PPP4R3A, PPP4R3B, PPP4R3B-DT, PPP5C, PPP6C, PPP6R1, PPP6R2, PPRC1, PPT1, PPT2, PPT2-EGFL8, PPWD1, PRAF2, PRAME, PRAME-AS, PRANCR, PRC1, PRCC,
PRDM1, PRDM10, PRDM11, PRDM15, PRDM16, PRDM2, PRDM4, PRDM5, PRDM6, PRDM8, PRDM9, PRDX4, PRDX5, PRDX6, PREB, PRELID1, PRELID2, PRELID3A, PRELID3BP5, PREP, PREX1, PRH1, PRH1-PRR4, PRICKLE1, PRICKLE2,
PRICKLE3, PRIM1, PRIM2, PRIMA1, PRIMPOL, PRKAA1, PRKAB1, PRKAB2, PRKACA, PRKACB, PRKAG1, PRKAG2, PRKAR1A, PRKAR2A, PRKAR2A-AS1, PRKAR2B, PRKCB, PRKCD, PRKCE, PRKCG, PRKCH, PRKCQ, PRKCQ-AS1, PRKCSH, PRKCZ,
PRKCZ-DT, PRKD1, PRKD2, PRKD3, PRKD3-DT, PRKG1-AS1, PRKN, PRKRA, PRKRIP1, PRLR, PRMT1, PRMT2, PRMT2IP, PRMT3, PRMT5, PRMT7, PRNT, PRO1804, PROB1, PROCA1, PRODHLP, PRORSD1P, PROSER1, PROSER3, PROX1,
PRPF18, PRPF19, PRPF31, PRPF38A, PRPF4, PRPF40A, PRPF40B, PRPF6, PRPH, PRPSAP2, PRR14, PRR14L, PRR16, PRR23B, PRR3, PRR4, PRR5, PRR5L, PRR7, PRRC1, PRRC2A, PRRC2B, PRRC2C, PRRG2, PRRT1,
PRRT3, PRRT3-AS1, PRSS12, PRSS2, PRSS21, PRSS23, PRSS27, PRSS30P, PRSS35, PRSS48, PRSS51, PRSS55, PRSS56, PRTFDC1, PRTG, PRUNE1, PRXL2A, PRXL2B, PRXL2C, PSCA, PSD, PSD3, PSD3-AS1, PSD4, PSENEN,
PSG11, PSG4, PSG8, PSKH1, PSKH2, PSMA1, PSMA2P3, PSMA3, PSMA8, PSMB1, PSMB10, PSMB3, PSMB4, PSMB6, PSMB7, PSMB9, PSMC1, PSMC2, PSMC2P1, PSMC3IP, PSMC3P1, PSMC4, PSMC5, PSMC6, PSMD1,
PSMD11, PSMD13, PSMD14-DT, PSMD2, PSMD3, PSMD5, PSMD6, PSMD8, PSMD9, PSME1, PSME2P3, PSME3, PSME3IP1, PSME4, PSMF1, PSMG1, PSMG2, PSORS1C1, PSPC1, PSPH, PSRC1, PSTK, PSTPIP1, PSTPIP2, PTAR1,
PTBP3, PTCD1, PTCD2, PTCD2P1, PTCD3, PTCH1, PTDSS1, PTDSS2, PTEN, PTGER1, PTGER4, PTGES2, PTGES3, PTGES3L, PTGES3L-AARSD1, PTGR1, PTGS2, PTHLH, PTK2, PTK2B, PTK6, PTK7, PTMA, PTOV1, PTOV1-AS1,
PTP4A1, PTP4A1P3, PTP4A2, PTPA, PTPMT1, PTPN11, PTPN12, PTPN13, PTPN14, PTPN18, PTPN2, PTPN21, PTPN22, PTPN3, PTPN6, PTPN7, PTPN9, PTPRA, PTPRC, PTPRD, PTPRD-DT, PTPRE, PTPRF, PTPRK, PTPRN2,
PTPRO, PTPRS, PTPRU, PTRH1, PTTG1, PUDP, PUF60, PUM1, PUM3, PURA, PURB, PURG, PUS1, PUS10, PUS7, PUS7L, PVRIG, PVT1, PWP1, PWWP2A, PWWP2B, PWWP3A, PXDC1, PXDNL, PXK,
PXMP2, PXN, PXN-AS1, PXYLP1, PYCARD-AS1, PYCR1, PYCR3, PYGB, PYGO1, PYGO2, PYM1, PYROXD1, QDPR, QKI, QPCT, QRFP, QRICH1, QRSL1, QSER1, QSOX1, QSOX2, QTGAL, QTRT2, R3HCC1, R3HCC1L,
RAB11A, RAB11B, RAB11B-AS1, RAB11FIP1, RAB11FIP2, RAB11FIP3, RAB11FIP4, RAB11FIP5, RAB13, RAB14, RAB15, RAB17, RAB1A, RAB20, RAB21, RAB22A, RAB24, RAB26, RAB27A, RAB27B, RAB2A, RAB2B, RAB30, RAB30-DT, RAB32,
RAB33B, RAB33B-AS1, RAB34, RAB35, RAB35-AS1, RAB37, RAB3B, RAB3C, RAB3D, RAB3GAP1, RAB3IL1, RAB3IP, RAB3IP-DT, RAB40B, RAB40C, RAB4A, RAB4A-AS1, RAB4B, RAB5B, RAB5C, RAB5IF, RAB6B, RAB7A, RAB8A, RAB8B,
RAB9A, RABAC1, RABEP1, RABEPK, RABGAP1, RABGAP1L, RABGEF1, RABGEF1P1, RABGGTA, RABL2A, RABL2B, RABL3, RABL6, RAC2, RAC3, RACGAP1, RACK1, RAD1, RAD17, RAD18, RAD21L1, RAD23A, RAD23B, RAD50, RAD51AP1,
RAD51B, RAD51C, RAD51D, RAD52, RAD54B, RAD54L, RAD9A, RADIL, RADX, RAE1, RAET1E, RAI1, RAI14, RALB, RALBP1, RALGAPA1, RALGAPA2, RALGAPB, RALGDS, RALGPS1, RALYL, RAMP1, RAN, RANBP1, RANBP10,
RANBP17, RANBP2, RANBP6, RANBP9, RANGRF, RAP1B, RAP1GAP, RAP2A, RAP2C, RAPGEF1, RAPGEF3, RAPGEF4, RAPGEF5, RAPGEF6, RAPGEFL1, RAPH1, RARA, RARG, RARS1, RASA1, RASAL1, RASAL2, RASAL2-AS1, RASAL3, RASD1,
RASGEF1A, RASGEF1B, RASGEF1C, RASGRF1, RASGRF2, RASGRP1, RASGRP2, RASGRP3, RASIP1, RASL11A, RASL11B, RASSF10, RASSF2, RASSF4, RASSF5, RASSF6, RASSF8, RASSF8-AS1, RAVER1, RAVER2, RB1, RB1-DT, RB1CC1, RBBP5, RBBP6,
RBBP9, RBCK1, RBFA, RBFOX3, RBIS, RBL1, RBL2, RBM12B, RBM12B-DT, RBM15, RBM15-AS1, RBM15B, RBM17, RBM18, RBM19, RBM20, RBM22, RBM24, RBM25, RBM26, RBM26-AS1, RBM28, RBM3, RBM33, RBM38,
RBM39, RBM42, RBM43, RBM45, RBM47, RBM4B, RBM6, RBM7, RBM8A, RBMS1, RBMS3, RBMS3-AS3, RBMX2, RBMY2MP, RBPJ, RBPJL, RBPMS, RBPMS-AS1, RBX1, RCAN1, RCAN2, RCAN2-DT, RCAN3, RCBTB2, RCC1,
RCC1L, RCC2, RCC2-AS1, RCCD1, RCE1, RCHY1, RCL1, RCN1, RCN2, RCN3, RCOR1, RCOR2, RCOR3, RCVRN, RDH10, RDH11, RDH13, RDH14, RDH5, RDX, RECQL4, RECQL5, REEP2, REEP4, REEP5,
REEP6, REG4, REL, RELA, RELB, RELL1, RELT, REPS1, REPS2, RERE, RERG, RERG-AS1, RERGL, RESF1, RETREG2, RETREG3, REV1, REV3L, REX1BD, REXO1, REXO4, REXO5, RF02164, RFC1, RFC2,
RFC3, RFC4, RFESD, RFFL, RFK, RFKP3, RFPL2, RFPL3, RFT1, RFTN1, RFX1, RFX2, RFX5, RFX5-AS1, RFXAP, RGCC, RGL1, RGL2, RGL4, RGMB, RGMB-AS1, RGPD8, RGS1, RGS10, RGS12,
RGS14, RGS16, RGS19, RGS2, RGS20, RGS22, RGS3, RGS4, RGS5, RGS6, RGS9, RHBDD1, RHBDD2, RHBDF1, RHBDF2, RHCE, RHEB, RHEBL1, RHEX, RHOB, RHOBTB2-AS1, RHOBTB3, RHOC, RHOD, RHOF,
RHOG, RHOH, RHOQ, RHOT1, RHOT2, RIBC2, RIC1, RIC3, RIC3-DT, RIC8A, RIDA, RIGI, RIIAD1, RILP, RILPL1, RILPL2, RIMKLB, RIMOC1, RIMS1, RIMS2, RIMS3, RIMS4, RIN1, RIN3, RING1,
RINL, RIOK1, RIOK2, RIOX2, RIPK1, RIPOR1, RIPOR2, RLF, RLIG1, RLIM, RLN1, RMC1, RMDN1, RMDN2, RMDN3, RMI1, RMI2, RMND5A, RMP24, RMRP, RN7SK, RN7SKP107, RN7SKP114, RN7SKP127, RN7SKP152,
RN7SKP175, RN7SKP209, RN7SKP260, RN7SKP277, RN7SKP34, RN7SKP9, RN7SL1, RN7SL121P, RN7SL153P, RN7SL160P, RN7SL172P, RN7SL181P, RN7SL2, RN7SL209P, RN7SL214P, RN7SL3, RN7SL306P, RN7SL337P, RN7SL363P, RN7SL36P, RN7SL382P, RN7SL38P, RN7SL429P, RN7SL444P, RN7SL45P,
RN7SL473P, RN7SL495P, RN7SL496P, RN7SL558P, RN7SL564P, RN7SL605P, RN7SL653P, RN7SL679P, RN7SL684P, RN7SL688P, RN7SL692P, RN7SL698P, RN7SL700P, RN7SL705P, RN7SL719P, RN7SL736P, RN7SL749P, RN7SL771P, RN7SL784P, RN7SL812P, RN7SL815P, RN7SL823P, RN7SL82P, RN7SL832P, RN7SL853P,
RNA5S12, RNA5SP152, RNA5SP155, RNA5SP158, RNA5SP21, RNA5SP236, RNA5SP237, RNA5SP238, RNA5SP243, RNA5SP273, RNA5SP280, RNA5SP283, RNA5SP323, RNA5SP354, RNA5SP395, RNA5SP456, RNA5SP490, RNA5SP493, RNA5SP51, RNA5SP88, RNA5SP91, RNASEH1, RNASEH1-DT, RNASEH2A, RNASEH2B,
RNASEH2C, RNASEK-C17orf49, RND2, RND3, RNF10, RNF115, RNF121, RNF123, RNF135, RNF138, RNF139, RNF139-DT, RNF141, RNF144A, RNF144B, RNF145, RNF146, RNF150, RNF152, RNF157, RNF157-AS1, RNF166, RNF168, RNF187, RNF19A,
RNF19B, RNF2, RNF207, RNF208, RNF212, RNF213, RNF213-AS1, RNF214, RNF215, RNF216, RNF216-IT1, RNF216P1, RNF220, RNF227, RNF26, RNF32, RNF38, RNF39, RNF4, RNF43, RNF6, RNF7, RNF8, RNFT1-DT, RNH1,
RNLS, RNMT, RNPC3-DT, RNPEPL1, RNPS1, RNU1-1, RNU1-19P, RNU1-2, RNU1-38P, RNU1-8P, RNU12, RNU2-17P, RNU2-37P, RNU4-1, RNU4-15P, RNU4-20P, RNU4-24P, RNU4-38P, RNU4ATAC18P, RNU5A-1, RNU5A-8P, RNU5B-1, RNU5D-1, RNU5E-1, RNU5E-6P,
RNU6-1, RNU6-1013P, RNU6-1014P, RNU6-103P, RNU6-1072P, RNU6-1149P, RNU6-1167P, RNU6-1177P, RNU6-1187P, RNU6-1209P, RNU6-1236P, RNU6-1262P, RNU6-1276P, RNU6-1299P, RNU6-1309P, RNU6-1337P, RNU6-163P, RNU6-2, RNU6-230P, RNU6-288P, RNU6-318P, RNU6-351P, RNU6-374P, RNU6-400P, RNU6-403P,
RNU6-409P, RNU6-433P, RNU6-548P, RNU6-550P, RNU6-559P, RNU6-565P, RNU6-601P, RNU6-617P, RNU6-653P, RNU6-678P, RNU6-694P, RNU6-709P, RNU6-742P, RNU6-743P, RNU6-771P, RNU6-797P, RNU6-821P, RNU6-826P, RNU6-883P, RNU6-9, RNU6-957P, RNU6ATAC19P, RNU6ATAC42P, RNU6ATAC9P, RNU7-140P,
RNU7-169P, RNU7-194P, RNU7-27P, RNU7-47P, RNU7-95P, RNVU1-14, RNVU1-15, RNVU1-18, RNVU1-19, RNVU1-2, RNVU1-21, RNVU1-22, RNVU1-26, RNVU1-27, RNVU1-28, RNVU1-4, RNVU1-6, RNY1, RNY1P11, RNY3, RNY4, RNY4P24, RNY4P9, RO60, ROBO1,
ROBO3, ROCK1, ROCK1P1, ROCK2, ROM1, ROMO1, ROR1, ROR2, RORA, RORA-AS1, RP9, RP9P, RPA2, RPA3, RPAIN, RPAP1, RPAP2, RPGR, RPGRIP1, RPGRIP1L, RPH3A, RPH3AL, RPIA, RPL10, RPL10A,
RPL10P8, RPL11, RPL13, RPL13A, RPL13AP21, RPL13AP22, RPL13P5, RPL14, RPL15, RPL17, RPL17-C18orf32, RPL17P2, RPL17P33, RPL18, RPL18A, RPL18AP2, RPL19P14, RPL21, RPL21P25, RPL22L1, RPL23, RPL23A, RPL23AP21, RPL23AP5, RPL23AP51,
RPL23AP57, RPL23AP7, RPL23AP77, RPL23AP79, RPL23AP8, RPL23AP82, RPL23AP85, RPL23AP91, RPL24, RPL26, RPL26L1, RPL26L1-AS1, RPL27, RPL27A, RPL28, RPL29, RPL3, RPL30P12, RPL30P9, RPL31, RPL31P19, RPL31P29, RPL31P46, RPL31P63, RPL32,
RPL32P22, RPL32P27, RPL34, RPL34-DT, RPL36, RPL36A, RPL36A-HNRNPH2, RPL36P8, RPL38, RPL39, RPL39L, RPL39P28, RPL5, RPL5P11, RPL5P24, RPL6, RPL7, RPL7AP5, RPL7AP74, RPL7AP8, RPL7L1, RPL7P50, RPL8, RPL9, RPL9P11,
RPL9P12, RPL9P17, RPL9P3, RPLP0, RPLP0P12, RPLP0P2, RPLP1, RPLP2, RPN1, RPN2, RPP14, RPP21, RPP25L, RPP30, RPP40, RPPH1, RPRD1B, RPRD2, RPRM, RPS10, RPS10-NUDT3, RPS11, RPS13, RPS14, RPS15A,
RPS15AP29, RPS15P2, RPS16, RPS16P2, RPS17, RPS18, RPS19, RPS2, RPS20, RPS20P28, RPS20P29, RPS21, RPS21-DT, RPS21P6, RPS23P5, RPS24, RPS25, RPS26, RPS26P59, RPS27, RPS27L, RPS28, RPS29, RPS2P46, RPS3

Factor: STAG1 (STAG1 cohesin complex component)
